# post-embryonic development

Organism: Homo sapiens
Source: miEAA, miRPathDB GO Biological process mature

microRNAs (23):
hsa-miR-101-3p hsa-miR-125a-5p hsa-miR-125b-5p hsa-miR-126-3p hsa-miR-128-3p hsa-miR-132-3p hsa-miR-140-5p hsa-miR-148a-3p hsa-miR-155-5p hsa-miR-184 hsa-miR-196b-5p hsa-miR-199a-3p hsa-miR-200b-3p hsa-miR-200c-3p hsa-miR-203a-3p hsa-miR-205-5p hsa-miR-206 hsa-miR-27a-3p hsa-miR-29a-3p hsa-miR-29c-3p hsa-miR-33b-5p hsa-miR-376c-3p hsa-miR-494-3p
